# Naive T(Th0) cell, Peritoneal fluid

Organism: Homo sapiens
Source: CellMarker 2.0
Tissue: Peritoneal fluid
Condition: normal

Marker genes (1):
- CD45RA: experiment (PMID 31907005)

Cell Ontology: CL:0000898
Papers: Mass cytometry analysis reveals a distinct immune environment in peritoneal fluid in endometriosis: a characterisation study. BMC medicine 2020 (PMID 31907005)
